urogenital system development (GO:0001655)
Mus musculus, miEAA, GO Annotations indirect mature

microRNAs (76):
mmu-miR-3057-3p mmu-miR-7b-5p mmu-miR-6927-3p mmu-miR-3090-3p mmu-miR-17-5p mmu-miR-326-3p mmu-miR-466b-3p mmu-miR-485-5p mmu-miR-3473a mmu-miR-452-3p mmu-miR-466d-3p mmu-miR-155-5p mmu-miR-185-5p mmu-miR-344g-3p mmu-miR-3572-3p mmu-miR-7648-5p mmu-miR-466c-3p mmu-miR-7233-3p mmu-miR-467g mmu-miR-760-3p mmu-miR-26a-5p mmu-miR-335-3p mmu-miR-495-3p mmu-miR-466q mmu-miR-466o-3p
mmu-miR-297b-3p mmu-miR-34b-3p mmu-miR-7013-3p mmu-miR-466a-3p mmu-miR-200c-3p mmu-miR-384-3p mmu-miR-3065-5p mmu-miR-882 mmu-miR-10b-5p mmu-miR-3470a mmu-miR-301b-3p mmu-miR-129-5p mmu-miR-450b-3p mmu-miR-3067-5p mmu-miR-149-5p mmu-miR-669c-3p mmu-miR-466p-3p mmu-miR-1b-5p mmu-miR-7026-5p mmu-miR-20a-5p mmu-miR-425-5p mmu-miR-1962 mmu-miR-3085-3p mmu-miR-7035-3p mmu-miR-5113
mmu-miR-377-3p mmu-miR-466e-3p mmu-miR-1192 mmu-miR-879-5p mmu-miR-7217-5p mmu-miR-330-5p mmu-miR-204-5p mmu-miR-30e-5p mmu-miR-6951-5p mmu-miR-3064-5p mmu-miR-3082-5p mmu-miR-1953 mmu-miR-466f-3p mmu-miR-466m-3p mmu-miR-6945-3p mmu-let-7b-5p mmu-miR-671-3p mmu-miR-7a-5p mmu-miR-5119 mmu-miR-1929-5p mmu-miR-3100-5p mmu-miR-468-3p mmu-miR-10a-5p mmu-miR-298-5p mmu-miR-7042-3p
mmu-miR-467f
